microRNA set: Map2k7
Species: Mus musculus
Database: miEAA, NPInter mature

microRNAs (2):
- mmu-miR-409-3p
- mmu-miR-154-5p
